Organism: Mus musculus
Source: MSigDB 2026.2.Mm, Mammalian Phenotype Ontology

Members (236):
Cftr Sik3 Pitpna Ehbp1l1 Ada Polg Slc25a47 Acox1 Fah Hr Lpo Cblif Mrs2 Mybphl Glb1 Zmynd11 Rtn4rl1 G6pc1 Actn4 Rb1cc1 Hgsnat Ikbkb Golga2 Bccip Slc20a1
Scp2 Rgn Sh3pxd2a Vps54 Pygl Trim37 Timp3 Ssr2 Crp Sox17 Ptcd1 Fasl Abl1 Lgals3 Clca2 Dguok Kmt2b Psap Aass Hint2 Bin3 Igf2bp1 Spta1 Brd2 Slc27a5
Tlr4 Amfr Glmp Exoc3l2 Abcb4 Rps6 Cthrc1 Slc30a10 Pemt Creld2 Man2c1 Cox14 Lipa Twist2 Neu1 Sidt2 Hexa Ahr Pthlh Ngfr Mpv17 Fech Wasf1 Sucla2 Entpd5
Jak1 Myb Cfap53 Myh10 Cbs Bcs1l Hmgcl Mfsd1 Atg5 Map2k4 Nos1 Gnmt Mir122 Gstz1 Slc22a5 Vti1b Dbn1 Uaca Fut8 Atf4 Prrc2b Hexb Adcy9 Cyp19a1 Arsg
Brd4 Atp7b Ncor1 Gsk3b Aldob Atp11a Smg9 Pex11a Coro1c Tlr2 Pros1 Rundc1 Birc6 Xpnpep1 Setd5 Sirt7 Slc13a5 Zdhhc13 Mrps12 Tysnd1 Fas Foxo6 Mdk Gpam Grn
Alms1 Pmm2 Foxp3 Hnf1a Ercc4 Csf1 Kifbp Hadha Jun Gtf2ird1 Hgf Abcb10 Nwd1 Capza2 Cluh Camsap3 Hhex Kif12 Man2b1 Prkag1 Them4 Mtf1 Pkd1 Ercc5 Sesn2
Ppara Hjv Lif Ccr1 Akt1 Acad8 Krt18 Golm1 Cebpa Nr1h4 Hspg2 Rela Rb1 Sart1 Sod2 Iqgap2 Mmut Rdh10 Npc1 Mst1 Arg1 Gba1 H13 Cyp11a1 Twnk
Mad2l1bp Lztfl1 Cln3 Gimap5 Cdkn1b Ercc1 Pparg Manba 4933434E20Rik Bpnt1 Esrp2 Serac1 Raf1 Ctbs Med1 Colgalt1 Pptc7 Met Acsm3 Pierce1 Tcf7l2 Acvrl1 Phip Cp Pdss2
Foxm1 Jarid2 Adamts3 Tk2 Gfer Pctp Abcb11 Bicc1 Skp2 Ccr5 Naglu Krt8 Adam29 Rfx5 Fan1 Ncoa6 Nxn Slc19a3 Gas2l2 Tab2 Bcr Nos3 Lrp1 Azin1 Abcg2
Acot12 Ttc7 Slc25a17 Rpgrip1l Egfr Ghitm Anks6 Ift88 Cyp2e1 Agl Acbd5

Set: MP_ABNORMAL_LIVER_PARENCHYMA_MORPHOLOGY
any structural anomaly of the functional units of the liver including the lobules
Exact source: MP:0008986
